GM-CSF
Homo sapiens, DGIdb

Targets (16):
- BGLAP (bone gamma-carboxyglutamate protein): NCI
- BIRC5 (baculoviral IAP repeat containing 5): NCI
- CD5 (CD5 molecule): NCI
- CSF1R (colony stimulating factor 1 receptor): GuideToPharmacology
- CSF2 (colony stimulating factor 2): TdgClinicalTrial
- CSF2RA (colony stimulating factor 2 receptor subunit alpha): agonist; GuideToPharmacology, TdgClinicalTrial
- CXCL10 (C-X-C motif chemokine ligand 10): NCI
- ICAM3 (intercellular adhesion molecule 3): NCI
- PIK3CA (phosphatidylinositol-4,5-bisphosphate 3-kinase catalytic subunit alpha): NCI
- PRTN3 (proteinase 3): NCI
- RPS6KA3 (ribosomal protein S6 kinase A3): NCI
- SERPINE1 (serpin family E member 1): NCI
- TGFBR3 (transforming growth factor beta receptor 3): NCI
- TP73 (tumor protein p73): NCI
- TPSAB1 (tryptase alpha/beta 1): NCI
- TSHR (thyroid stimulating hormone receptor): NCI
